Disease: immunodeficiency 131
Species: Homo sapiens
Database: Rat Genome Database disease ontology annotations
Description: A primary immunodeficiency disease that is characterized by low IgM, IgG, and IgA serum levels, low plasma cell counts, abnormal T-cell subsets, and early graying of hair that has material basis in heterozygous or homozygous mutation in the IRF4 gene on chromosome 6p25.
Identifier: DOID:0061125
Synonyms: IMD131
Parent terms: is a autosomal dominant disease; is a primary immunodeficiency disease; is a lung disease
Evidence codes: IAGP association of genotype and phenotype

Genes annotated directly (1):
- IRF4 (interferon regulatory factor 4): IAGP from ClinVar; IAGP from OMIM; IAGP from ClinVar PMID:25741868; 1 more
